Organism: Homo sapiens
Source: ChEA3, GTEx co-expression library
Content: the 300 genes whose expression follows the factor's most closely across GTEx samples

Co-expressed genes (300):
ZNF132, ZNF776, MIR4453HG, MCM3AP-AS1, ZNF785, DROSHA, NSD1, PRR14L, CAPN10-DT, ZNF594, ZNF605, STAM-DT, TAS2R4, ZNF547, RPAP2, TRIM68, DGCR8, ZNF549, ZNF551, DNAJC9, ZNF879, HEATR6, CYB561D1, ABCC10, METTL13,
ZNF623, PUS7L, RBM4B, AARS2, DFFB, MTERF4, ZBTB12, VARS2, ZSWIM1, ZC3H4, TARBP2, ZNF816, SMARCAD1, NCOA5, ZNF696, TUBGCP4, SMG8, PAXIP1, GPATCH8, ZNF112, ZNF337, ZNF175, ZNF225, ZKSCAN5, SART3,
ZNF772, ZKSCAN7, ZIK1, GCN1, MDN1, POMK, ZNF493, NEURL4, CCDC142, TAS2R5, ZNF862, ZBED4, ABCC5, SPIN3, USP22, EP400, ZNF671, HSD17B1, FAN1, ANKRD52, ZNF253, MGA, PGBD4, ZNF221, PSPN,
HUWE1, FERRY3, FIGNL1, REXO4, TRIM52, INTS6-AS1, ZNF32-AS2, ZFP3, AASDH, ZNF320, MTERF1, ZNF37A, WDCP, RBM4, FAM177A1, SH2B1, TRRAP, ZBED8L, PTGES2-DT, NCOR1, ZNF285, SLC35E2A, WDR24, ZNF780B, C5orf63,
ANKS6, SRCAP, TSC1, ZNF283, ZFP62, ZNF585B, CAD, CENPBD1P, EDRF1, ICE1, PRMT7, ZNF32-AS1, ZNF202, LHX4, POLR3A, HINFP, EDC3, MTG2, LTO1, WDR5, ZBTB3, MCM3AP, PLXNB2, ZSCAN22, MTRF1,
CCDC183-AS1, ACBD6, MAP10, PICALM, RTL10, RBM26, TIGD5, C1orf220, ZNF518B, ZNF417, GDNF-AS1, SMG1, MEN1, RCCD1, KHSRP, TSC2, CHERP, USP21, XPO1, ADNP, BLTP2, CDK13, ZNF814, SPOUT1, SNHG21,
POLR1HASP, ZKSCAN8P1, GEMIN6, MTBP, C2CD5, NKAPD1, CROCCP3, ZNF606, RBM14, RMI1, POP1, LINC02693, KMT2D, SNHG20, CTR9, ZSWIM3, TUBGCP6, HECTD4, ZNF28, EYA3, FAM218A, MPHOSPH9, SLX4, SMG1P7, POLDIP3,
ZNF425, ZNF528, U2AF2, DHX33, ZNF236, AP4B1-AS1, PARS2, ANKRD11, KPTN, ZNF485, OSGEPL1, SNRNP70, PPIP5K1, AP4B1, MED1, ZFP37, TIGD1, CUL7, ZNF182, PRRC2B, ERCC3, ERCC2, DCLRE1A, DNAJC14, FOXD4,
DYNC1H1, TEFM, ZNF91, ZNF557, ANKRD28, PWWP2A, COQ10B, BEND3, SCN8A, ZSCAN23, CHTOP, IFNE, CHAMP1, RBM45, LRRC14, ZNF169, TAS2R3, VN1R1, ZSCAN30, RGS17, GTF3C4, CFL1P1, ZNF252P-AS1, PURB, ZNF30,
PRKDC, ZNF45, CRYGS, TRMT5, SLC9A7, RBFADN, ZNF510, BIVM, RBBP5, OR10AD1, ZSCAN9, KNOP1, ZNF502, ZNF681, TRIM32, ZNF740, ZNF607, RBM12B, TSLIG2, IQCC, PLXDC2, ZNF780A, C11orf68, TMEM120B, HARS2,
C20orf204, C10orf88, VAMP3, ZNF74, NCR3LG1, RAD51-AS1, PCDHGB8P, TAF5, PROX2, RRP1B, ING5, METTL18, MARS1, LRRC74BNL, MKRN7P, MRPL53, ZNF248, CPNE8, RPL32P3, ZNF587, CEP250, ZNF286B, EVA1C, ZC3H8, TRIM65,
SLC35E2B, LARP1, RALGAPB, ZSCAN20, LINC01089, STARD4-AS1, ULBP1, FANCG, ZNF286A, NCBP1, STOM, RAD50, DCTN6, TNRC6A, CELF1, MAFF, ZNF142, ZNF334, FAM156B, LINC02210, MAP3K4, ZNF14, SETDB1, EXOSC2, ZNF497

Transcription factor: JRK (Jrk helix-turn-helix protein)
